# distal tubule morphogenesis

Organism: Bos taurus
Source: Gene Ontology annotations
Aspect: biological process
Evidence codes: IEA electronic annotation; ISS sequence or structural similarity

The process in which the anatomical structures of a distal tubule are generated and organized. The distal tubule is a nephron tubule that begins at the macula densa and extends to the connecting tubule.

Genes annotated directly (2):
- WNK4 (WNK lysine deficient protein kinase 4): involved in, IEA
- KLHL3 (kelch like family member 3): involved in, ISS

Further genes annotated to more specific terms (1):
PKD1

Identifier: GO:0072156
Parent terms: is a nephron tubule morphogenesis; part of distal tubule development
Child terms with annotated genes: metanephric distal tubule morphogenesis (1)
